Organism: Mus musculus
Source: Alliance of Genome Resources curated wild-type expression (part 2 of 2)
Aspect: anatomical structure

Genes expressed here, continued:
- Meg3: (TS22, RNA in situ) PMID:9626496; (TS24, RT-PCR) PMID:32878913; 1 more
- Meox2: (TS22, RNA in situ) PMID:9118475; (TS23, RNA in situ) PMID:21267068; 1 more
- Mest: (TS20, RNA in situ)
- Mettl21c: (TS28, knock-in reporter) PMID:29719249
- Mettl28: (TS28, knock-in reporter) PMID:24194600
- Micos13: (TS28, knock-in reporter) PMID:24194600
- Mid1ip1: (TS28, knock-in reporter) PMID:24194600
- Mir1a-1: (TS28, RT-PCR) PMID:25530839
- Mir206: (TS28, RT-PCR) PMID:25530839
- Mir499: (TS28, northern) PMID:20154144
- Mirg: (TS24, RT-PCR) PMID:32878913; (TS23, RNA in situ) PMID:22033866; 1 more
- Mospd1: (TS23, RNA in situ) PMID:21267068
- Mpp3: (TS23, RNA in situ) PMID:21267068
- Mpzl1: (TS28, knock-in reporter) PMID:24194600
- Mrc1: (TS22, immunohistochemistry) PMID:27464987; (TS28, immunohistochemistry) PMID:27464987
- Mrln: (TS28, RT-PCR) PMID:25640239
- Mrpl47: (TS28, knock-in reporter) PMID:24194600
- Mrtfa: (TS23, RNA in situ) PMID:12397177
- Msln: (TS23, RNA in situ) PMID:21267068
- Msrb1: (TS26, RT-PCR) PMID:21858002
- Mstn: (TS28, northern) PMID:9139826
- Mtcl1: (TS23, RNA in situ) PMID:21267068
- Musk: (TS25, immunohistochemistry) PMID:9698449; (TS28, immunohistochemistry) PMID:9698449; 12 more
- Mustn1: (TS23, RNA in situ) PMID:21267068
- Mybpc1: (TS23, RNA in situ) PMID:21267068; (TS28, northern) PMID:10024132
- Mybpc2: (TS28, northern) PMID:10024132
- Mybph: (TS23, RNA in situ) PMID:21267068
- Myf5: (TS26, RT-PCR) PMID:29323161; (TS23, RNA in situ) PMID:21267068
- Myh1: (TS26, RT-PCR) PMID:29323161; (TS22, immunohistochemistry) PMID:26153230; 3 more
- Myh3: (TS26, RT-PCR) PMID:25172430; (TS23, RNA in situ) PMID:21267068
- Myh4 (myosin, heavy polypeptide 4, skeletal muscle): (TS28, RT-PCR) PMID:12547197; (TS23, RNA in situ) PMID:21267068
- Myh6: (TS23, RNA in situ) PMID:21267068
- Myh7: (TS28, RT-PCR) PMID:16124007; (TS26, RT-PCR) PMID:25172430
- Myh7b: (TS28, RT-PCR) PMID:20154144; (TS23, RNA in situ) PMID:21267068
- Myh8: (TS26, RT-PCR) PMID:25172430
- Myl1: (TS28, RNase protection) PMID:8754853; (TS26, RT-PCR) PMID:25172430; 2 more
- Myl2 (myosin, light polypeptide 2, regulatory, cardiac, slow): (TS26, RT-PCR) PMID:25172430; (TS28, RT-PCR) PMID:16124007
- Myl3: (TS23, RNA in situ) PMID:21267068; (TS26, RT-PCR) PMID:25172430
- Myl4: (TS23, RNA in situ) PMID:21267068
- Myl6b: (TS23, RNA in situ) PMID:21267068
- Mylpf: (TS26, RT-PCR) PMID:25172430; (TS23, RNA in situ) PMID:21267068
- Mymx: (TS23, RNA in situ) PMID:21267068
- Myo18a: (TS23, RNA in situ) PMID:21267068
- Myo18b: (TS28, RT-PCR) PMID:12547197
- Myod1: (TS20, RNA in situ) PMID:11458388; (TS23, RNA in situ) PMID:21267068
- Myog: (TS23, immunohistochemistry) PMID:23406902
- Myom1: (TS28, RT-PCR) PMID:18177667
- Myom2: (TS28, RT-PCR) PMID:18177667; (TS23, RNA in situ) PMID:21267068
- Myom3: (TS28, western) PMID:18177667; (TS28, RT-PCR) PMID:18177667
- Myot (myotilin): (TS21, immunohistochemistry) PMID:11335118
- Myoz1: (TS23, RNA in situ) PMID:21267068
- Myoz2: (TS23, RNA in situ) PMID:21267068
- Mypn: (TS23, RNA in situ) PMID:21267068
- Nampt: (TS28, knock-in reporter) PMID:24194600
- Ncam1: (TS23, RNA in situ) PMID:21267068
- Ncoa1: (TS23, RNA in situ) PMID:21267068
- Ncoa5: (TS28, knock-in reporter) PMID:24194600
- Nedd4 (neural precursor cell expressed, developmentally down-regulated 4): (TS21, knock-in reporter) PMID:19345204; (TS26, knock-in reporter) PMID:19345204; 1 more
- Nefh: (TS26, immunohistochemistry) PMID:11018052
- Nefm: (TS26, immunohistochemistry) PMID:15496447; (TS26, immunohistochemistry) PMID:19345204; 3 more
- Neo1: (TS23, RNA in situ) PMID:21267068
- Nes: (TS23, RNA in situ) PMID:21267068
- Nexn (nexilin): (TS23, RNA in situ) PMID:21267068
- Nfil3: (TS28, knock-in reporter) PMID:24194600
- Ngfr: (TS23, RNA in situ) PMID:21267068
- Nid1: (TS23, RNA in situ) PMID:21267068
- Nnat: (TS23, RNA in situ) PMID:21267068
- Nnt: (TS23, RNA in situ) PMID:21267068
- Nos1: (TS26, western) PMID:23940011; (TS27, western) PMID:23940011; 3 more
- Notch3: (TS28, knock-in reporter) PMID:24194600
- Npnt (nephronectin): (TS23, RNA in situ) PMID:21267068
- Nrk: (TS23, RNA in situ) PMID:21267068
- Nub1: (TS28, knock-in reporter) PMID:24194600
- Nudt14: (TS28, knock-in reporter) PMID:24194600
- Nxn: (TS28, knock-in reporter) PMID:24194600
- Obscn: (TS23, RNA in situ) PMID:21267068
- Ogn: (TS23, RNA in situ) PMID:21267068
- Olfm1: (TS23, RNA in situ) PMID:21267068
- Pacs2: (TS23, RNA in situ) PMID:21267068
- Pafah1b1: (TS28, western) PMID:29404402
- Parm1: (TS23, RNA in situ) PMID:21267068
- Pax7: (TS21, immunohistochemistry) PMID:23406902; (TS27, immunohistochemistry) PMID:32878913; 6 more
- Pbx1: (TS24, RT-PCR) PMID:22315423
- Pbxip1: (TS23, RNA in situ) PMID:21267068
- Pcp4l1: (TS28, knock-in reporter) PMID:24194600
- Pdgfa: (TS23, RNA in situ) PMID:21267068; (TS22, knock-in reporter) PMID:25166724; 2 more
- Pdhx: (TS23, RNA in situ) PMID:10568747
- Pdk4: (TS28, knock-in reporter) PMID:24194600
- Pdlim4: (TS23, RNA in situ) PMID:21267068
- Pdlim7: (TS26, knock-in reporter) PMID:24278323
- Pdzrn3: (TS28, RNA in situ) PMID:17576800
- Pgam2: (TS23, RNA in situ) PMID:21267068
- Pgk1: (TS23, RNA in situ) PMID:21267068
- Phlda1: (TS23, RNA in situ) PMID:21267068
- Phpt1: (TS28, knock-in reporter) PMID:24194600
- Pitx2: (TS22, knock-in reporter) PMID:17166778; (TS21, knock-in reporter) PMID:17166778; 1 more
- Pkd1: (TS21, RNA in situ) PMID:10213389
- Pkhd1: (TS23, RNA in situ) PMID:21267068
- Plcb4: (TS28, knock-in reporter) PMID:24194600
- Plekha7: (TS23, RNA in situ) PMID:21267068
- Plin4: (TS28, knock-in reporter) PMID:24194600
- Pln: (TS26, western) PMID:15253893; (TS28, western) PMID:15253893
- Plpp3: (TS23, RNA in situ) PMID:21267068
- Plpp7: (TS28, RT-PCR) PMID:33514739
- Pls3: (TS21, RT-PCR) PMID:37751738
- Plxdc2: (TS23, RNA in situ) PMID:21267068
- Pmp22: (TS24, RNA in situ) PMID:8847735
- Pms1: (TS28, knock-in reporter) PMID:24194600
- Pnma8b: (TS23, RNA in situ) PMID:21267068
- Podxl: (TS23, RNA in situ) PMID:21267068
- Pole2: (TS23, RNA in situ) PMID:21267068
- Pomc: (TS21, RNA in situ) PMID:29316344
- Popdc1: (TS28, knock-in reporter) PMID:24194600
- Popdc2: (TS28, knock-in reporter) PMID:18189275
- Popdc3: (TS28, knock-in reporter) PMID:24194600
- Postn: (TS23, RNA in situ) PMID:12799472; (TS21, RNA in situ) PMID:12799472
- Ppfia4: (TS23, RNA in situ) PMID:21267068
- Ppm1k: (TS28, western) PMID:22589535
- Ppm1l: (TS23, RNA in situ) PMID:21267068
- Ppp1r16b: (TS23, RNA in situ) PMID:21267068
- Prdm16: (TS26, RT-PCR) PMID:33732701
- Prelp: (TS28, knock-in reporter) PMID:24194600
- Prepl: (TS23, RNA in situ) PMID:21267068
- Prkab1: (TS28, knock-in reporter) PMID:24194600
- Prkaca: (TS24, RNA in situ) PMID:8794865
- Prkar1a (protein kinase, cAMP dependent regulatory, type I, alpha): (TS24, RNA in situ) PMID:8794865; (TS28, RNA in situ) PMID:8794865
- Prkcq: (TS28, knock-in reporter) PMID:24194600
- Prkd3: (TS24, immunohistochemistry) PMID:18439271; (TS22, immunohistochemistry) PMID:18439271
- Prodh: (TS28, knock-in reporter) PMID:24194600
- Prox1: (TS28, immunohistochemistry) PMID:27464987
- Prpf18: (TS28, knock-in reporter) PMID:24194600
- Prph: (TS26, immunohistochemistry) PMID:29323161
- Prr15l: (TS28, knock-in reporter) PMID:24194600
- Prr32: (TS23, RNA in situ) PMID:21267068
- Prrx1: (TS23, RNA in situ) PMID:1360403
- Prune2: (TS23, RNA in situ) PMID:21267068
- Psen1: (TS28, knock-in reporter) PMID:24194600
- Psme1: (TS28, knock-in reporter) PMID:24194600
- Ptgis: (TS23, RNA in situ) PMID:21267068
- Ptprd: (TS22, RNA in situ) PMID:9784606; (TS24, RNA in situ) PMID:9784606
- Ptprk: (TS27, RT-PCR) PMID:37994470; (TS26, RT-PCR) PMID:37994470
- Ptprs: (TS24, RNA in situ) PMID:9784606; (TS22, RNA in situ) PMID:9784606
- Pum2 (pumilio RNA-binding family member 2): (TS28, knock-in reporter) PMID:24194600
- Pygm: (TS23, RNA in situ) PMID:21267068
- Pygo2 (pygopus 2): (TS28, knock-in reporter) PMID:24194600
- Qki (quaking, KH domain containing RNA binding): (TS23, RNA in situ) PMID:21267068
- Rab1a: (TS26, immunohistochemistry) PMID:7642711
- Rab1b: (TS26, immunohistochemistry) PMID:7642711
- Rab6a: (TS26, immunohistochemistry) PMID:7642711
- Rabl6: (TS28, knock-in reporter) PMID:24194600
- Ralgps2: (TS23, RNA in situ) PMID:21267068
- Ranbp2: (TS28, knock-in reporter) PMID:24194600
- Rapsn: (TS22, RNA in situ) PMID:18252226; (TS23, RNA in situ) PMID:21267068
- Rasd1: (TS28, knock-in reporter) PMID:24194600
- Rassf8: (TS28, knock-in reporter) PMID:24194600
- Rbm20: (TS23, RNA in situ) PMID:21267068
- Rbm24: (TS20, RNA in situ) PMID:25217815
- Rbp4: (TS28, knock-in reporter) PMID:24194600
- Rdh10: (TS22, RNA in situ) PMID:17849458
- Reck: (TS21, immunohistochemistry) PMID:16007210
- Reep1: (TS23, RNA in situ) PMID:21267068
- Rela: (TS23, RNA in situ) PMID:21267068
- Reln: (TS22, RNA in situ) PMID:9337136
- Retsat: (TS28, knock-in reporter) PMID:24194600
- Rgs16: (TS23, RNA in situ) PMID:21267068
- Rian: (TS24, RT-PCR) PMID:32878913
- Ribc2: (TS23, RNA in situ) PMID:21267068
- Rmp64: (TS28, knock-in reporter) PMID:24194600
- Rnf10: (TS28, knock-in reporter) PMID:24194600
- Rock1 (Rho-associated coiled-coil containing protein kinase 1): (TS28, RT-PCR) PMID:17606625; (TS28, northern) PMID:17606625
- Rock2: (TS28, RT-PCR) PMID:17606625; (TS28, northern) PMID:17606625
- Rps6kl1: (TS23, RNA in situ) PMID:21267068
- Rps9: (TS26, RT-PCR) PMID:25172430
- Rrad: (TS23, RNA in situ) PMID:16221735
- Rspo1: (TS28, knock-in reporter) PMID:24194600
- Rtl1: (TS26, RT-PCR) PMID:32878913; (TS28, RT-PCR) PMID:32878913; 3 more
- Rtl3 (retrotransposon Gag like 3): (TS23, RNA in situ) PMID:21267068
- Runx1: (TS20, RNA in situ) PMID:7647375
- Rxrg: (TS23, RNA in situ) PMID:21267068
- Ryr1: (TS28, western) PMID:9384575; (TS28, western) PMID:9242641; 4 more
- Ryr3: (TS26, western) PMID:9242641; (TS28, western) PMID:9242641; 2 more
- S100a10: (TS23, RNA in situ) PMID:21267068
- S1pr3: (TS22, RNA in situ) PMID:11443127
- Scn3b: (TS23, RNA in situ) PMID:21267068
- Scx: (TS26, RT-PCR) PMID:37994470; (TS23, RNA in situ) PMID:21267068; 1 more
- Selenof: (TS26, RT-PCR) PMID:21858002
- Selenok: (TS26, RT-PCR) PMID:21858002
- Selenom: (TS26, RT-PCR) PMID:21858002
- Selenon: (TS23, RT-PCR) PMID:19698141; (TS26, RT-PCR) PMID:19698141; 6 more
- Selenop (selenoprotein P): (TS26, RT-PCR) PMID:21858002
- Selenos: (TS26, RT-PCR) PMID:21858002
- Selenot: (TS26, RT-PCR) PMID:21858002
- Selenow: (TS26, RT-PCR) PMID:21858002
- Sema3d: (TS23, RNA in situ) PMID:21267068
- Serpina5: (TS24, RNA in situ) PMID:20229239
- Serpinb5: (TS23, RNA in situ) PMID:21267068
- Serpinb6a: (TS23, RNA in situ) PMID:21267068
- Sik1: (TS28, knock-in reporter) PMID:24194600; (TS23, RNA in situ) PMID:21267068
- Six1: (TS23, RNA in situ) PMID:21267068; (TS28, knock-in reporter) PMID:12834866
- Skil: (TS28, RNase protection) PMID:8834472
- Slc18a3: (TS26, immunohistochemistry) PMID:19635813
- Slc39a7: (TS28, knock-in reporter) PMID:24194600
- Slc5a7: (TS26, immunohistochemistry) PMID:19635813
- Slc8a1: (TS26, western) PMID:15253893; (TS28, western) PMID:15253893
- Slit3 (slit guidance ligand 3): (TS21, RNA in situ) PMID:14550534
- Slk: (TS28, western) PMID:28153048
- Sln: (TS28, RT-PCR) PMID:25640239
- Smarcd3 (SWI/SNF related BAF chromatin remodeling complex subunit D3): (TS23, RNA in situ) PMID:14701856
- Smim8: (TS28, knock-in reporter) PMID:24194600
- Smpx (small muscle protein, X-linked): (TS23, RNA in situ) PMID:21267068
- Smtnl1: (TS24, immunohistochemistry) PMID:18310078; (TS25, immunohistochemistry) PMID:18310078
- Snai2: (TS28, knock-in reporter) PMID:24194600
- Socs1: (TS28, knock-in reporter) PMID:24194600
- Sox10: (TS26, immunohistochemistry) PMID:25176044
- Sox6: (TS28, western) PMID:16124007; (TS28, northern) PMID:16124007
- Sox8: (TS24, knock-in reporter) PMID:11564878; (TS23, RNA in situ) PMID:21267068
- Spry4: (TS23, RNA in situ) PMID:21267068
- Srl: (TS23, RNA in situ) PMID:21267068
- Ssbp2: (TS28, knock-in reporter) PMID:24194600
- Ssr1: (TS28, immunohistochemistry) PMID:7642711
- Stac: (TS28, RT-PCR) PMID:23818578
- Stac2: (TS28, RT-PCR) PMID:23818578
- Stac3: (TS28, RT-PCR) PMID:23818578
- Stbd1: (TS23, RNA in situ) PMID:21267068
- Stk40: (TS26, western) PMID:27899448
- Strn4: (TS28, knock-in reporter) PMID:24194600
- Stx1a: (TS26, immunohistochemistry) PMID:23818578; (TS28, immunohistochemistry) PMID:10398046
- Stx1b: (TS26, immunohistochemistry) PMID:23818578
- Sv2a (synaptic vesicle glycoprotein 2a): (TS26, immunohistochemistry) PMID:32553155; (TS26, immunohistochemistry) PMID:25176044; 1 more
- Syn1: (TS28, immunohistochemistry) PMID:25368159; (TS23, immunohistochemistry) PMID:12895513; 3 more
- Syn2: (TS26, immunohistochemistry) PMID:12895513; (TS23, immunohistochemistry) PMID:12895513
- Syn3: (TS23, immunohistochemistry) PMID:12895513; (TS26, immunohistochemistry) PMID:12895513
- Syne3: (TS28, knock-in reporter) PMID:24194600
- Synm: (TS28, northern) PMID:15265691
- Synpo2l: (TS23, RNA in situ) PMID:21267068
- Syp: (TS26, immunohistochemistry) PMID:10615047; (TS26, immunohistochemistry) PMID:32553155; 2 more
- Syt2: (TS26, immunohistochemistry) PMID:19345204
- Tagln: (TS23, RNA in situ) PMID:21267068
- Tbc1d8: (TS23, RNA in situ) PMID:21267068
- Tbx15: (TS23, RNA in situ) PMID:21267068
- Tceal3: (TS23, RNA in situ) PMID:21267068
- Tcf19: (TS28, RT-PCR) PMID:23860123
- Tcf7l2: (TS27, RT-PCR) PMID:37994470; (TS26, RT-PCR) PMID:37994470
- Tent4a: (TS28, knock-in reporter) PMID:24194600
- Tgfb1i1: (TS22, RNA in situ) PMID:11437454
- Tgfbi: (TS23, RNA in situ) PMID:12963107; (TS25, RNA in situ) PMID:12963107; 1 more
- Thbd: (TS28, knock-in reporter) PMID:24194600; (TS23, RNA in situ) PMID:21267068
- Thbs1: (TS28, knock-in reporter) PMID:24194600
- Thbs3: (TS26, RNA in situ) PMID:8288588
- Thbs4 (thrombospondin 4): (TS23, RNA in situ) PMID:21267068
- Tigd4: (TS23, RNA in situ) PMID:21267068
- Timp2: (TS20, RNA in situ) PMID:9285822; (TS23, RNA in situ) PMID:9285822
- Timp3 (tissue inhibitor of metalloproteinase 3): (TS23, RNA in situ) PMID:21267068
- Tm4sf4: (TS28, knock-in reporter) PMID:24194600
- Tmed10: (TS28, knock-in reporter) PMID:24194600
- Tmem106b: (TS28, knock-in reporter) PMID:24194600
- Tmem119: (TS28, knock-in reporter) PMID:24194600
- Tmem184b: (TS28, knock-in reporter) PMID:24194600
- Tmem237: (TS28, knock-in reporter) PMID:24194600
- Tmod1 (tropomodulin 1): (TS28, western) PMID:20368620
- Tmod3: (TS28, western) PMID:20368620
- Tmod4: (TS23, RNA in situ) PMID:21267068; (TS28, western) PMID:20368620
- Tmtc2: (TS23, RNA in situ) PMID:21267068
- Tnc: (TS23, RNA in situ) PMID:21267068
- Tnmd: (TS27, northern) PMID:11357195; (TS23, RNA in situ) PMID:21267068
- Tnnc2: (TS23, RNA in situ) PMID:21267068
- Tnni1: (TS28, RT-PCR) PMID:16124007; (TS23, RNA in situ) PMID:21267068
- Tnni2: (TS28, RT-PCR) PMID:16124007
- Tnnt3: (TS24, RNA in situ) PMID:11331973; (TS23, RNA in situ) PMID:21267068; 2 more
- Tpm1: (TS23, RNA in situ) PMID:21267068
- Tppp3: (TS23, RNA in situ) PMID:21267068
- Traf3ip3: (TS23, RNA in situ) PMID:21267068
- Trav7d-6: (TS23, RNA in situ) PMID:21267068
- Trim54: (TS24, RNA in situ) PMID:10953002
- Trps1: (TS23, RNA in situ) PMID:21267068; (TS22, RNA in situ) PMID:14516672
- Tspan9: (TS23, RNA in situ) PMID:21267068
- Ttc3: (TS22, RNA in situ) PMID:10473140; (TS21, RNA in situ) PMID:10473140
- Ttn: (TS28, RT-PCR) PMID:32900999; (TS28, western) PMID:32900999; 2 more
- Tubb3: (TS28, immunohistochemistry) PMID:17928203
- Twist1: (TS20, RNA in situ) PMID:8573722
- Txk: (TS23, RNA in situ) PMID:21267068
- Txn1: (TS26, RT-PCR) PMID:21858002
- Txn2: (TS26, RT-PCR) PMID:21858002
- Ube2g1: (TS28, knock-in reporter) PMID:24194600
- Ube3c: (TS28, knock-in reporter) PMID:24194600
- Ubxn2a: (TS28, knock-in reporter) PMID:24194600
- Ufsp1: (TS23, RNA in situ) PMID:21267068
- Usp2: (TS28, immunohistochemistry) PMID:14686789; (TS24, immunohistochemistry) PMID:14686789
- Vbp1: (TS23, RNA in situ) PMID:9931330
- Vegfb: (TS20, RNA in situ) PMID:10340753; (TS23, immunohistochemistry) PMID:10340753; 5 more
- Vma21: (TS28, western) PMID:37756622; (TS24, western) PMID:37756622; 1 more
- Vps39: (TS28, knock-in reporter) PMID:24194600
- Vsnl1: (TS21, immunohistochemistry) PMID:22138150; (TS21, RNA in situ) PMID:22138150
- Vti1a: (TS28, knock-in reporter) PMID:24194600
- Wfs1: (TS23, RNA in situ) PMID:21267068
- Wnt11 (WNT family member 11): (TS28, knock-in reporter) PMID:24194600
- Wnt4 (WNT family member 4): (TS26, RT-PCR) PMID:25172430
- Wnt5b: (TS23, RNA in situ) PMID:21267068
- Wt1: (TS22, immunohistochemistry) PMID:21167960
- Wtip: (TS28, knock-in reporter) PMID:24194600
- Yif1a (Yip1 interacting factor homolog A (S. cerevisiae)): (TS28, RT-PCR) PMID:25208654
- Yif1b: (TS28, RT-PCR) PMID:25208654
- Yipf5: (TS28, RT-PCR) PMID:25208654
- Yipf7: (TS28, RT-PCR) PMID:25208654; (TS28, western) PMID:25208654
- Ypel3: (TS28, knock-in reporter) PMID:24194600
- Zbed4: (TS28, knock-in reporter) PMID:24194600
- Zdbf2: (TS23, RNA in situ) PMID:21267068
- Zfp106: (TS24, RNA in situ) PMID:15656981; (TS28, RT-PCR) PMID:27418600
- Zfpm2: (TS21, RNA in situ) PMID:16103912; (TS20, RNA in situ) PMID:16103912
- Zhx3: (TS28, knock-in reporter) PMID:24194600
- Zzef1: (TS28, knock-in reporter) PMID:24194600

Further genes annotated to more specific terms (18):
Alcam, Alk, Ezh2, Gata6, Hgf, Inhba, Inhbb, Meis2, Meox1, Mfap2, Notch1, Notch2, Pax3, Sned1, Tgif1, Tnnt1, Tnnt2, Upk3b

Structure: diaphragm
Identifier: EMAPA:17701
Parent terms: part of intraembryonic coelom
Child terms with annotated genes: diaphragm central tendon (3); crus of diaphragm (10); pleuro-pericardial folds (3); pleuro-peritoneal canal (3); pleuro-peritoneal membrane (14); diaphragm dome (6); diaphragm mesothelium (3)
